Organism: Caenorhabditis elegans
Source: WormEnrichr library GO Molecular Function 2018
Set type: genes annotated to a Gene Ontology molecular function

Genes (23):
rpl-12, mrpl-16, C48B6.2, mrps-6, mrps-11, rpl-5, sart-3, rps-14, mrpl-18, rps-9, rps-5, F44G4.1, ZK795.3, mrpl-11, emg-1, C34E10.10, Y54E10A.10, lpd-6, Y41C4A.9, mrps-7, rplp-0, rps-13, rpl-23

Set: rRNA binding (GO:0019843)
